Prostate_Daemen09_20genes
Homo sapiens, GeneSigDB

Table 5 Features for prostate cancer selected by MG and known to be involved in this type of cancer *G  GRADE; S  STAGE; M  METASTASIS; R  RECURRENCE. ?Number of occurrences of the gene/CNV in all LOO iterations (number of LOO iterations for G = 55  S = 50  M = 50  R = 29). ?Up/down-regulation in high-grade with respect to low-grade; advanced stage with respect to early stage; metastasis with respect to no metastasis; recurrence with respect to no recurrence. PC  prostate cancer; PT  prostate tumor.

Tissue: Prostate
Study organism: Human
Platform: affy_U133Plus2
Source paper: PMID 19356222, Table51

Genes (17):
ADAMTS1, ALOX15B, ANPEP, AREG, ATF3, AZGP1, CXCL14, ERG, FGG, JAG1, MAGEA4, POU4F1, RNASEL, SFRP4, TIAM1, VAV3, VCAN
